Compound: ACRYLAMIDE
Species: Homo sapiens
Database: DSigDB
Evidence: PubChem bioassay activity

Targets (1):
- ESR1 (estrogen receptor 1): Potency 15.8489 uM
